# Acrocallosal syndrome

Organism: Homo sapiens
Source: Enrichr library Jensen DISEASES
Set type: genes associated with a disease
Resource: http://diseases.jensenlab.org/

Genes (10):
ACLY, APOH, CTSC, GLI3, KIF7, LAX1, NOTCH1, PIR, RFXANK, TCEAL4
